GO term: L-amino acid transport
Species: Escherichia coli K-12
Database: Gene Ontology annotations
Description: The directed movement of L-enantiomer amino acids into, out of or within a cell, or between cells, by means of some agent such as a transporter or pore.
Identifier: GO:0015807
Parent terms: is a amino acid transport; is a carboxylic acid transport; is a nitrogen compound transport
Child terms with annotated genes: L-glutamine transport (4); L-alanine transport (4); L-cystine transport (4); L-leucine transport (6); proline transport (1); L-serine transport (4); tyrosine transport (1); L-cysteine transport (9); L-glutamate import (5); L-lysine transport (4); L-alpha-amino acid transmembrane transport (49)
Aspect: biological process
Evidence codes: IBA biological aspect of ancestor; IEA electronic annotation

Genes annotated directly (1):
- livF (branched chain amino acid/phenylalanine ABC transporter ATP binding subunit LivF): involved in, IBA; IEA

Further genes annotated to more specific terms (59):
- gltI (glutamate/aspartate ABC transporter periplasmic binding protein)
- frlA (fructoselysine/psicoselysine transporter)
- thrP (threonine/serine:H(+) symporter ThrP)
- glnP (L-glutamine ABC transporter membrane subunit)
- artM (L-arginine ABC transporter membrane subunit ArtM)
- tcyP (cystine/sulfocysteine:cation symporter)
- cydD (heme ABC transporter subunit CydD)
- leuE (leucine exporter)
- hisJ (histidine ABC transporter periplasmic binding protein)
- tcyJ (cystine ABC transporter periplasmic binding protein)
- sstT (serine/threonine:Na(+) symporter)
- livG (branched chain amino acid/phenylalanine ABC transporter ATP binding subunit LivG)
- rhtA (L-threonine/L-homoserine exporter)
- cydC (heme ABC transporter subunit CydC)
- gltS (glutamate:sodium symporter)
- ygaZ (L-valine exporter, YgaZ component)
- dcuA (C4-dicarboxylate transporter DcuA)
- hisP (lysine/arginine/ornithine ABC transporter/histidine ABC transporter, ATP binding subunit)
- metN (L-methionine/D-methionine ABC transporter ATP binding subunit)
- lysP (lysine:H(+) symporter)
- aroP (aromatic amino acid:H(+) symporter AroP)
- brnQ (branched chain amino acid transporter BrnQ)
- tcyL (cystine ABC transporter membrane subunit)
- glnQ (L-glutamine ABC transporter ATP binding subunit)
- livM (branched chain amino acid/phenylalanine ABC transporter membrane subunit LivM)
- dctA (C4 dicarboxylate/orotate:H(+) symporter)
- livK (L-leucine/L-phenylalanine ABC transporter periplasmic binding protein)
- lysO (L-lysine/thialysine exporter)
- tcyN (cystine ABC transporter ATP binding subunit)
- metI (L-methionine/D-methionine ABC transporter membrane subunit)
- argO (L-arginine exporter)
- eamA (cysteine/O-acetylserine exporter EamA)
- gltK (glutamate/aspartate ABC transporter membrane subunit GltK)
- cyuP (L-cysteine importer)
- livH (branched chain amino acid/phenylalanine ABC transporter membrane subunit LivH)
- eamB (cysteine/O-acetylserine exporter EamB)
- livJ (branched chain amino acid/phenylalanine ABC transporter periplasmic binding protein)
- putP (proline:Na(+) symporter)
- hisM (lysine/arginine/ornithine ABC transporter/histidine ABC transporter, membrane subunit HisM)
- artQ (L-arginine ABC transporter membrane subunit ArtQ)
- gltL (glutamate/aspartate ABC transporter ATP binding subunit)
- rhtB (L-homoserine/L-homoserine lactone/L-threonine exporter)
- bcr (multidrug efflux pump Bcr)
- gltJ (glutamate/aspartate ABC transporter membrane subunit GltJ)
- artP (L-arginine ABC transporter ATP binding subunit)
- yjeH (L-methionine/branched chain amino acid exporter)
- ygaH (L-valine exporter, YgaH component)
- artI (putative ABC transporter periplasmic binding protein ArtI)
- artJ (L-arginine ABC transporter periplasmic binding protein)
- alaE (L-alanine exporter)
- hisQ (lysine/arginine/ornithine ABC transporter/histidine ABC transporter, membrane subunit HisQ)
- glnH (L-glutamine ABC transporter periplasmic binding protein)
- argT (lysine/arginine/ornithine ABC transporter periplasmic binding protein)
- sdaC (L-serine:H(+) symporter)
- tdcC (threonine/serine:H(+) symporter TdcC)
- dauA (aerobic C4-dicarboxylate transporter DauA)
- cadB (lysine:cadaverine antiporter)
- potE (putrescine transporter PotE)
- cycA (D-serine/alanine/glycine:H(+)symporter)
